# negative regulation of synapse assembly (GO:0051964)

Organism: Drosophila melanogaster
Source: FlyEnrichr library GO Biological Process 2018
Set type: genes annotated to a Gene Ontology biological process

Genes (44):
Abl, Acsl, Akt, Cip4, Dad, dbo, ena, ewg, Fak, Fmr1, Fsn, Galphao, gig, hiw, Itgbn, LanA, Liprin-gamma, Mob2, Mob4, mr, Nf1, nanos, nwk, Octbeta1R, Patr-1,
plum, Rab11, Rae1, raptor, scb, sgg, SkpA, spartin, spas, spict, Src42A, Src64B, stj, Strip, Syp, TBPH, Ube3a, unc-104, WASp
